Organism: Homo sapiens
Source: Enrichr library Rummagene signatures
Set type: gene sets mined from supplementary tables of open-access papers
Resource: https://rummagene.com/

Labelled down (850):
ABCA1, ACP6, ACVR2B, ADAMTS1, ADAMTS8, ADAP2, ADARB1, ADAT3, ADCY3, ADD1, ADGRD1, ADGRE2, ADGRE5, ADGRL1, ADNP2, AFF1, AGO1, AGO2, AGPAT1, AK1, AKAP11, AKIRIN2, ALPG, ALPI, ALPP,
ALX1, AMER1, AMH, AMMECR1, ANGEL1, ANKRD9, ANKS6, ANO7, AP3D1, AP3S1, AP5B1, ARAP1, ARAP3, ARHGAP1, ARHGAP17, ARHGAP32, ARHGEF10, ARHGEF11, ARHGEF2, ARHGEF25, ARID3A, ARMCX5-GPRASP2, ARSA, ASAH2, ATF5,
ATF6B, ATF7IP, ATG2A, ATOSB, ATP13A1, ATP5F1D, ATP8B3, AUP1, AUTS2, AVPI1, AXIN2, B4GALT1, BACH2, BAD, BAG3, BCAM, BCKDK, BCL9, BCL9L, BCORL1, BDNF, BICRA, BMP2, BOLA2, BOLA2B,
BRD4, BRPF3, BST2, C1R, CABYR, CACNB2, CADM4, CALM3, CAMSAP3, CANT1, CAPN10, CAPN15, CASP14, CBFA2T2, CBX2, CC2D1A, CCDC120, CCDC86, CCN3, CCNF, CCS, CD101, CD2BP2, CD7, CDC14B,
CDC14C, CDCA2, CDCA3, CDCA5, CDKL5, CEBPA, CELF5, CELSR2, CEP112, CFD, CGA, CGREF1, CHCHD10, CHD5, CHERP, CHORDC1, CHRFAM7A, CHRNA10, CHRNA7, CIC, CIPC, CISH, CITED1, CIZ1, CLASP1,
CLN6, CLPTM1, CNTFR, COL1A1, COL20A1, COL4A4, COL6A1, COMTD1, CORO1A, CPEB1, CPED1, CPM, CPNE1, CRAMP1, CREM, CRLF1, CRY2, CSNK1D, CSTF2T, CTDSP2, CTNS, CTSL, CTSV, CUX1, CXCL16,
CXXC1, CYP2C18, CYP2C19, CYP2C9, CYP2R1, CYP2S1, DAB2IP, DACT2, DACT3, DCAF5, DDN, DDX39A, DEDD2, DEFB1, DENND2C, DENND5B, DEPDC1B, DGKZ, DHRS2, DHX37, DIXDC1, DLX2, DLX4, DMBT1, DMBX1,
DMTN, DNAH11, DNAH3, DNAJB1, DNER, DNMBP, DNMT3L, DNPEP, DOCK5, DOCK6, DPPA2, DRC1, DTX4, DUS3L, DUSP23, DUSP6, DUSP7, DYRK1B, DYRK3, DYRK4, E2F5, E2F8, EAF1, EDA, EDA2R,
EEFSEC, EFNB1, EGFL7, EGLN2, EHBP1L1, EHMT2, ELP3, EMC10, EMD, EML1, ENGASE, EP300, EP400, EPAS1, EPN1, ERF, ERN1, ESPL1, ETV4, ETV6, EVA1B, EVC, EXTL3, FAHD1, FAM149A,
FAM167A, FAM171A1, FAM193A, FAM193B, FASTKD5, FBLN5, FBLN7, FBN2, FBRS, FBRSL1, FBXL19, FCHO1, FGD1, FGF13, FHL3, FKBP4, FKBP9, FMNL3, FN3K, FNDC7, FOXC2, FOXD4, FOXD4L1, FOXD4L3, FOXD4L4,
FOXD4L5, FOXD4L6, FOXK1, FOXO1, FOXP2, FUOM, FZD10, FZD4, FZD5, GABBR1, GABRE, GAK, GALK1, GARNL3, GDPD5, GIPC3, GJB2, GKAP1, GLIS2, GLYCTK, GMIP, GNA11, GNB2, GOLGA3, GPC2,
GPR153, GPR75, GPR83, GPRASP1, GPRASP2, GPSM1, GRB10, GRID1, GRK3, GRK6, GRTP1, GSR, GTF2F1, GTPBP1, GTSE1, GUSB, GXYLT2, H1-0, HAS2, HBA1, HBA2, HCFC1, HDGFL2, HECTD3, HGH1,
HGSNAT, HHAT, HIC2, HIPK2, HLCS, HMGB3, HMGXB4, HNRNPA0, HNRNPUL1, HNRNPUL2, HOXC13, HOXD13, HOXD9, HR, HRK, HS6ST1, HSP90AA1, HSP90AA4P, HSPA1A, HSPA1B, HSPB3, HSPB7, HSPH1, HTRA1, ICOSLG,
IFT54, IGSF10, IGSF8, IL4R, INCENP, INPP5E, IPO4, IQCE, IQSEC1, ITGA1, ITPKC, JADE2, JUNB, KAT6A, KBTBD7, KCNE4, KCNQ2, KCTD13, KDM5B, KDM5C, KHDRBS3, KIAA0825, KIDINS220, KIF21B, KIFC1,
KIRREL1, KLC2, KLC3, KLF10, KLF11, KLF12, KLF13, KLF5, KLHL13, KLRC4-KLRK1, KLRK1, KMT2B, KNDC1, KPNA4, KREMEN1, KRI1, LAMB2, LCT, LINGO1, LIPE, LITAF, LMTK3, LMX1B, LONRF1, LRFN1,
LRFN3, LRIT3, LRP10, LRP3, LRP4, LRRC3, LRRC8A, LRRCC1, LUZP2, LZTS2, M6PR, MAFB, MAGEA1, MAGEA10, MAGEA11, MAGEA12, MAGEA2, MAGEA2B, MAGEA3, MAGEA4, MAGEA6, MAGEA8, MAGEA9, MAGEA9B, MAGED1,
MAML1, MAMLD1, MAN2B2, MAP1S, MAP3K11, MAP3K3, MAP3K9, MAP7, MAP7D2, MAPK4, MAPK8IP1, MAPK8IP2, MAPKAPK3, MARCHF9, MARK4, MAST3, MBD1, MCF2, MCIDAS, MCM3AP, MCOLN1, MED12, MED13L, MED16, MEF2D,
MEGF9, MEIS3, MEIS3P1, MEIS3P2, MEX3D, MFSD12, MGAT4B, MGMT, MIDEAS, MKI67, MKNK2, MLLT1, MOB3A, MORC2, MOSPD3, MPND, MSLN, MSX1, MVB12B, MVP, MXD4, MYBL2, MYH14, MYO10, MYO6,
MYO9B, MYT1L, NAGA, NAPRT, NAV1, NAV2, NAXE, NCAM2, NCCRP1, NCK2, NCKAP5L, NCOA1, NCOA5, NCOA6, NCOR2, NDST2, NECTIN1, NEU1, NEURL1, NHSL1, NKD2, NOC4L, NOL6, NOP2, NOTCH3,
NPAS2, NPR1, NPR3, NR2F1, NR4A2, NR4A3, NR6A1, NSMF, NTN1, NUBP1, NUDT19, NUDT22, NXPH4, OAS3, ODAD2, OGFR, OLFM1, OLFM2, OTOA, OTOG, P2RY2, P2RY6, PACSIN3, PAPLN, PARD6G,
PBX2, PCDHB11, PCDHB12, PCDHB13, PCDHB8, PDE4A, PDK3, PDK4, PDPK1, PDPK2P, PEDS1, PEDS1-UBE2V1, PELI3, PER1, PER3, PEX16, PFKL, PGAP6, PHF2, PHRF1, PI4KA, PIK3C2B, PIK3R2, PIP5K1C, PITPNC1,
PITPNM1, PITX1, PJA1, PKIB, PKP3, PLAC1, PLAGL1, PLAGL2, PLBD2, PLEKHG1, PLEKHG2, PLEKHG3, PLIN4, PLPBP, PLPPR2, PNMA1, POLR1G, POU2F1, PPP1CA, PPP1R11, PPP1R13B, PPP1R26, PPP1R3B, PPP1R9B, PPP2R3A,
PPP6R1, PRAP1, PRKAR2B, PRKCB, PRKCD, PRKD2, PRR14, PRRC2A, PRX, PTBP1, PTGES, PTMS, PTOV1, PTPN23, PTPRU, PTRH1, PWP2, PXDN, PXYLP1, PYGO1, QRICH2, QTRT1, RAB11FIP5, RAB36, RAB3IL1,
RAD23A, RAD9A, RALGAPA2, RALY, RANGRF, RAPSN, RAVER1, RBBP6, RBM20, RFLNB, RGMB, RGS12, RGS14, RGS16, RGS2, RHCG, RHOB, RIMKLB, RIMS4, RNASEH2C, RNF150, RNF40, ROS1, RPRM, RPS6KB2,
RRM2, RRP12, RTL8A, RTL8B, RTL8C, RTN4RL2, RUNX3, RYR2, SACK1D, SACK1E, SACK1H, SAMD4B, SAP130, SASH1, SATB1, SBSPON, SCAF1, SCAF4, SCAP, SCARA3, SCG5, SEC16A, SEC61A1, SEC61A2, SECTM1,
SELENON, SEMA6B, SEPTIN3, SERTAD3, SESN3, SETD1A, SETD5, SEZ6L2, SF3B4, SGTA, SH3PXD2B, SHANK3, SHKBP1, SIK3, SIMC1, SIPA1, SIPA1L3, SIRT1, SIRT3, SKA1, SLC16A10, SLC25A23, SLC27A1, SLC29A4, SLC2A13,
SLC33A2, SLC35A4, SLC35C1, SLC35E1, SLC35G3, SLC35G4, SLC35G5, SLC35G6, SLC38A10, SLC39A4, SLC41A3, SLC45A4, SLC6A13, SLX1A, SLX1B, SMARCA4, SMARCD2, SMG7, SMPD1, SMURF1, SMYD5, SNED1, SNRK, SNTA1, SOCS3,
SP110, SPACDR, SPAG4, SPN, SPNS1, SPOCK1, SPR, SPTLC3, SRCAP, SRPX, SRRM2, SRRM3, SSBP4, SSUH2, STAP2, STIM1, STXBP2, STYXL2, SUFU, SUV39H1, SV2A, SV2B, SYDE1, SYNE1, SYNPO,
SYPL1, TACC2, TAF4, TAF6, TBC1D10B, TBC1D13, TBC1D24, TBC1D30, TBCC, TBX3, TBXA2R, TCIM, TCN2, TEAD2, TEAD3, TECPR2, TEDC1, TEPSIN, TESK1, TEX19, TGFBRAP1, TGIF2, TGM2, THAP4, TLE2,
TMEM115, TMEM117, TMEM121, TMEM127, TMEM132A, TMEM150A, TMEM151A, TMEM184B, TMEM52, TMPPE, TNFRSF10A, TNFRSF10B, TNFRSF10C, TNFRSF10D, TNFRSF19, TNFRSF1B, TNK1, TOB1, TOB2, TOLLIP, TONSL, TP53INP2, TP53RK, TPP1, TRAK1,
TRAPPC9, TRIM26, TRIM28, TRIM44, TRIM62, TRIP10, TSHZ1, TSPYL1, TSPYL4, TSPYL6, TTC28, TTC7B, TTLL12, TUB, TUBB4B, TUBGCP2, TUSC1, TWNK, TXNDC2, TYMP, UAP1L1, UBALD2, UBE2Z, UBQLN2, UBQLN4,
UGT3A1, UGT3A2, ULK1, UPF1, UQCRC1, USF3, USP31, USP36, USP6NL, UTP3, VEGFB, VKORC1L1, VPS37B, WASHC2A, WASHC2C, WBP11, WDR24, WDR55, WDR81, WIZ, WNK2, WSB2, XPR1, YLPM1, YWHAQ,
ZBED3, ZBED4, ZBTB12, ZBTB49, ZBTB9, ZC3H4, ZCCHC14, ZCCHC2, ZDHHC11, ZDHHC11B, ZFAND3, ZFAND4, ZFP41, ZFTA, ZFTRAF1, ZKSCAN7, ZNF124, ZNF136, ZNF169, ZNF250, ZNF275, ZNF358, ZNF384, ZNF385A, ZNF48,
ZNF526, ZNF532, ZNF557, ZNF558, ZNF618, ZNF629, ZNF646, ZNF653, ZNF670, ZNF703, ZNF704, ZNF768, ZNF777, ZNF831, ZNF852, ZNF880, ZNG1A, ZNG1B, ZNG1C, ZNG1E, ZNG1F, ZNRF3, ZSWIM5, ZXDA, ZXDB

Gene set: PMC7427568-NIHMS1613941-supplement-4.xlsx-common Genes Down Regulated-Gene Id
Study: PMC7427568
